Organism: Homo sapiens
Source: Harmonizome dataset GO Biological Process Annotations
Set type: biological process
Association: gene-biological process associations from curated gene annotations
Measurement: association by literature curation

Genes (87):
AIFM1, AKT1, APAF1, APP, ARF6, ATM, ATN1, BAK1, BAX, BCL10, BCL2, BCL2L1, BCL2L11, BID, BIRC8, BNIP3, BOK, CAPN10, CASP3, CASP8, CASP9, CDK5, CLC, COL4A3, CTSL,
DAB2IP, DFFA, DIABLO, DMPK, DNAJA3, E2F1, E2F2, ERBB3, FADD, FAM162A, FAP, FAS, FASLG, GAPDH, GDF6, GLI3, GNB1, GNGT1, GRIK2, GSN, HCAR2, HIPK1, HTT, IFNG, IL2RA,
IL6, IRF3, JAG2, KRT18, KRT8, LIG4, LMTK1, MAX, MTCH2, MYC, NAE1, NGF, NLRP1, PIGT, PIK3CG, PLK5, POLB, POU4F3, PSEN1, RB1, RHOB, RIPK1, RPS6, RPS6KA2, RYR2,
SCN2A, SIAH1, SIX3, STK3, STK4, TBX1, TGFBR2, TNF, TNFRSF21, TP53, TP63, TRAF3IP2

Set: cell-type specific apoptotic process
Any apoptotic process in a specific cell type. (Gene Ontology, GO_0097285)
Link: http://amigo.geneontology.org/amigo/term/GO:0097285
